Organism: Homo sapiens
Source: Harmonizome dataset DisGeNET Gene-Disease Associations
Set type: disease
Association: gene-disease associations curated from genetic association studies
Measurement: genetic association by data aggregation from genome-wide association and other genetic association studies

Genes (38):
- SFTPD (surfactant protein D)
- IL6 (interleukin 6)
- IL1B (interleukin 1 beta)
- MTOR (mechanistic target of rapamycin kinase)
- CEL (carboxyl ester lipase)
- TLR2 (toll like receptor 2)
- TNF (tumor necrosis factor)
- WDHD1 (WD repeat and HMG-box DNA binding protein 1)
- IL1RN (interleukin 1 receptor antagonist)
- LOC105371045
- CYP51A1 (cytochrome P450 family 51 subfamily A member 1)
- IFNA13 (interferon alpha 13)
- CCL2 (C-C motif chemokine ligand 2)
- TNFRSF1B (TNF receptor superfamily member 1B)
- CCR2 (C-C motif chemokine receptor 2)
- IL1R1 (interleukin 1 receptor type 1)
- EPX (eosinophil peroxidase)
- ITGAM (integrin subunit alpha M)
- IL10 (interleukin 10)
- RAG1 (recombination activating 1)
- EOMES (eomesodermin)
- AKR1A1 (aldo-keto reductase family 1 member A1)
- TLR4 (toll like receptor 4)
- IL1A (interleukin 1 alpha)
- ADAMTS13 (ADAM metallopeptidase with thrombospondin type 1 motif 13)
- CRP (C-reactive protein)
- SLC27A5 (solute carrier family 27 member 5)
- PARP9 (poly(ADP-ribose) polymerase family member 9)
- IFNG (interferon gamma)
- CYBB (cytochrome b-245 beta chain)
- TBX21 (T-box transcription factor 21)
- MBL2 (mannose binding lectin 2)
- PTX3 (pentraxin 3)
- IL4 (interleukin 4)
- IL2 (interleukin 2)
- CXCL8 (C-X-C motif chemokine ligand 8)
- TNFRSF1A (TNF receptor superfamily member 1A)
- IFNA1 (interferon alpha 1)

Set: Invasive Pulmonary Aspergillosis
Link: https://www.disgenet.org/browser/0/1/0/C0276653
